PFOCR Pathways 2023
Organism: Homo sapiens
Source: Enrichr
Each entry lists genes read from a pathway figure of a published paper.

## PMC5360632 F1
Genes: RXRA, CYP27B1, VDR, RXRB, CYP24A1, GC

## PMC5360635 F1
Genes: ATG3, ATG16L1, ATG4B, ATG7, ATG5, ATG12

## PMC5361499 F1
Genes: PICALM, APP, LRP1, BIN1, CLU, SORL1, TREM2

## PMC5361607 F1
Genes: SRC, PRKCD, PDPK1, ULK1, MTOR

## PMC5361678 F6
Genes: SRC, PTEN, RICTOR, DEPTOR, MTOR

## PMC5362350 F1
Genes: ATG10, ULK1, ATG7, MTOR, ATG14, ATG5, ATG13, ATG12

## PMC5362547 F1
Genes: LATS2, LATS1, AXL, MST1, CCN2, CCN1, SAV1

## PMC5362547 F2a
Genes: LATS2, LATS1, MST1, NF2, PTPN14, AMOT, SAV1

## PMC3800035 F7
Genes: WNT3A, WNT7A, LRP6, ROR2, ROR1

## PMC5362636 F2
Genes: MMP13, BMP2, NIN, IGF1, CD34, RUNX2

## PMC5363240 F5
Genes: MOS, MAX, SMAD4, MYC, BRAF, ETS1, ELK1, RUNDC3B

## PMC6025041 F1
Genes: PIGQ, NAGK, PGM3, OGT, UAP1, GPI

## PMC5364265 F8
Genes: TFAP2C, SOX2, E2F1, E2F4, E2F6, FOXM1, E2F7

## PMC3410583 F3
Genes: BNIP3L, BNIP3, ATG7, HIF1A, MTOR, ATG5, ATF4

## PMC4814460 F1
Genes: DAB1, RHEB, TSC2, TSC1, MTOR

## PMC5457689 F6
Genes: FTO, DAXX, CAD, HTRA2, BID, ATF4

## PMC7025585 F2
Genes: AIM2, LRRFIP1, STAT2, NLRP3, TLR9, MNDA

## PMC5364998 F2
Genes: TLR2, TLR9, RAC1, HMGB1, MMP9

## PMC5365060 S3
Genes: POLB, POLK, POLL, POLG, POLH

## PMC5366100 F2
Genes: DUOX2, NOXA1, DUOXA2, NAPA, RAC1, NOX1

## PMC5366901 F4
Genes: AR, FOXA1, GSK3B, PGR, ESR1

## PMC5367635 F1
Genes: TG, FAS, CD28, MTOR, IL7R

## PMC6854528 F2
Genes: ARNT, AHRR, CYP1A1, AHR, C3

## PMC5368067 F1
Genes: BCL9, APC, TMEM88, LRP6, LRP5, DKK1

## PMC5368188 F6
Genes: EHF, LIN28B, REST, MYC, SIRT6

## PMC5368219 F1
Genes: EED, MYCN, BRAF, EGFR, CHTOP

## PMC5369369 F55
Genes: IMPACT, APC, KEAP1, LRP6, LRP5

## PMC5369955 F9
Genes: CTSB, LAMP2, LAMP1, CTSL, NEU1, TFEB

## PMC5370034 F6
Genes: PCNA, CDK6, CDK4, CDK2, BAX, CDK1, BID

## PMC5370073 F1
Genes: CD86, IL20, APC, CD80, CD28, CTLA4, TNF

## PMC5370075 F4a
Genes: LATS2, LATS1, TAFAZZIN, MST1, LPA

## PMC7578249 F4
Genes: CCR2, IL33, CD4, CD80, IL1RAP, MERTK, TLR4

## PMC5372284 F4
Genes: RPTOR, EGF, GRB2, RICTOR, EIF4E, MTOR

## PMC5372601 F1
Genes: PDGFRB, PTEN, GRB2, MTOR, EGFR

## PMC5372717 F4
Genes: NFS1, FES, MOCS3, CTU1, URM1, MET

## PMC4350902 F3
Genes: NDFIP1, RAD51, RAD52, APC, USP13, PTEN, MDM2

## PMC5374984 F1
Genes: ULK1, AMBRA1, ATG7, MTOR, ATG13

## PMC5376075 F3
Genes: MYD88, RELA, TOLLIP, TRAF6, IRAK1, TIRAP, IRAK4

## PMC5376429 F2
Genes: LATS2, LATS1, MST1, NF2, TLR4, ARID2

## PMC6906582 F1
Genes: TLR2, IRF3, TLR9, TLR8, IRF7, TLR7, TLR3

